Organism: Homo sapiens
Source: Enrichr library BioPlex 2017
Set type: proteins that physically interact with the named protein or belong to its complex
Resource: http://bioplex.hms.harvard.edu/

Genes (19):
MME, SLC39A12, FAM131B, ADPGK, TSPAN5, TLR5, SLC18A1, GDPD5, RTN1, TACR1, HLA-C, A4GNT, ADGRG5, HLA-G, GRPR, CHRND, YIPF3, CSGALNACT2, CDC50A

Set: C10orf58
